Gene set: Steroid biosynthesis
Species: Homo sapiens
Database: Enrichr library BioPlanet 2019
Set type: genes taking part in a curated pathway
Resource: https://tripod.nih.gov/bioplanet/

Genes (26):
- CEL (carboxyl ester lipase)
- CPN1 (carboxypeptidase N subunit 1)
- CYP17A1 (cytochrome P450 family 17 subfamily A member 1)
- CYP27B1 (cytochrome P450 family 27 subfamily B member 1)
- CYP51A1 (cytochrome P450 family 51 subfamily A member 1)
- DHCR24 (24-dehydrocholesterol reductase)
- DHCR7 (7-dehydrocholesterol reductase)
- EBP (EBP cholestenol delta-isomerase)
- F13B (coagulation factor XIII B chain)
- FDFT1 (farnesyl-diphosphate farnesyltransferase 1)
- HSD17B1 (hydroxysteroid 17-beta dehydrogenase 1)
- HSD17B2 (hydroxysteroid 17-beta dehydrogenase 2)
- HSD17B3 (hydroxysteroid 17-beta dehydrogenase 3)
- HSD17B4 (hydroxysteroid 17-beta dehydrogenase 4)
- HSD17B7 (hydroxysteroid 17-beta dehydrogenase 7)
- HSD3B1 (hydroxy-delta-5-steroid dehydrogenase, 3 beta- and steroid delta-isomerase 1)
- HSD3B2 (hydroxy-delta-5-steroid dehydrogenase, 3 beta- and steroid delta-isomerase 2)
- LIPA (lipase A, lysosomal acid type)
- LSS (lanosterol synthase)
- MSMO1 (methylsterol monooxygenase 1)
- NSDHL (NAD(P) dependent 3-beta-hydroxysteroid dehydrogenase NSDHL)
- SC5D (sterol-C5-desaturase)
- SOAT1 (sterol O-acyltransferase 1)
- SOAT2 (sterol O-acyltransferase 2)
- SQLE (squalene epoxidase)
- TM7SF2 (transmembrane 7 superfamily member 2)
